Organism: Candida albicans SC5314
Source: Gene Ontology annotations
Aspect: cellular component
Evidence codes: IBA biological aspect of ancestor

Genes annotated directly (1):
- LIG4: part of, IBA

GO term: DNA ligase IV complex
A eukaryotically conserved protein complex that contains DNA ligase IV and is involved in DNA repair by non-homologous end joining; in addition to the ligase, the complex also contains XRCC4 or a homolog, e.g. Saccharomyces Lif1p.
Identifier: GO:0032807
Synonyms: DNA ligase IV-XRCC4 complex
Parent terms: is a nonhomologous end joining complex; is a nuclear protein-containing complex
